Organism: Homo sapiens
Source: KEA3, Cheng.KSIN library
Content: kinase-substrate interactions compiled by Cheng and colleagues

Substrates (10):
- AMPH (amphiphysin)
- CCNL2 (cyclin L2)
- SNCA (synuclein alpha)
- MAPT (microtubule associated protein tau)
- RCAN1 (regulator of calcineurin 1)
- TP53 (tumor protein p53)
- SF3B1 (splicing factor 3b subunit 1)
- SPRY2 (sprouty RTK signaling antagonist 2)
- FOXO1 (forkhead box O1)
- DNM1 (dynamin 1)

Kinase: DYRK1A (dual specificity tyrosine phosphorylation regulated kinase 1A)
